Gene list: rpa1
Species: Danio rerio
Database: FishEnrichr library GO Biological Process 2018
Set type: genes annotated to a Gene Ontology biological process

Genes (53):
- meis2b (Meis homeobox 2b)
- med12 (mediator complex subunit 12)
- mib1 (MIB E3 ubiquitin protein ligase 1)
- mxtx1 (mix-type homeobox gene 1)
- kdrl (kinase insert domain receptor like)
- fn1a (fibronectin 1a)
- igf1rb (insulin like growth factor 1b receptor)
- igf1ra (insulin like growth factor 1a receptor)
- cul4a (cullin 4A)
- kat2a (lysine acetyltransferase 2A)
- tbx20 (T-box transcription factor 20)
- unc45b (unc-45 myosin chaperone B)
- odad4 (outer dynein arm docking complex subunit 4)
- snai1b (snail family zinc finger 1b)
- ttc36 (tetratricopeptide repeat domain 36)
- mespaa (mesoderm posterior aa)
- ptpn11a (protein tyrosine phosphatase non-receptor type 11a)
- mespab (mesoderm posterior ab)
- bmp4 (bone morphogenetic protein 4)
- hoxb5b (homeobox B5b)
- hmgcrb (3-hydroxy-3-methylglutaryl-CoA reductase b)
- cdh5 (cadherin 5)
- tbx2a (T-box transcription factor 2a)
- hspb12 (heat shock protein, alpha-crystallin-related, b12)
- csnk1a1 (casein kinase 1, alpha 1)
- fbln1 (fibulin 1)
- cfl1 (cofilin 1)
- ajuba (ajuba LIM protein)
- rbp7a (retinol binding protein 7a, cellular)
- mmp21 (matrix metallopeptidase 21)
- flncb (filamin C, gamma b (actin binding protein 280))
- vclb (vinculin b)
- cdc73 (cell division cycle 73, Paf1/RNA polymerase II complex component, homolog (S. cerevisiae))
- cald1b (caldesmon 1b)
- tbx2b (T-box transcription factor 2b)
- bmpr1ab (bone morphogenetic protein receptor type 1Ab)
- get1 (guided entry of tail-anchored proteins factor 1)
- spaw (southpaw)
- npas4l (neuronal PAS domain protein 4 like)
- fgf24 (fibroblast growth factor 24)
- tbxta (T-box transcription factor Ta)
- kat2b (lysine acetyltransferase 2B)
- grk3 (G protein-coupled receptor kinase 3)
- grk5 (G protein-coupled receptor kinase 5)
- ift122 (intraflagellar transport 122 homolog (Chlamydomonas))
- atoh8 (atonal bHLH transcription factor 8)
- med10 (mediator complex subunit 10)
- nphp4 (nephronophthisis 4)
- zdhhc16a (zDHHC palmitoyltransferase 16a)
- bmpr1aa (bone morphogenetic protein receptor type 1Aa)
- pkp2 (plakophilin 2)
- dsc2l (desmocollin 2 like)
- furina (furin, paired basic amino acid cleaving enzyme a)
